mmu-miR-466b-5p
Mus musculus, RegNetwork

Targets (221):
1700010I14Rik, Adcy2, Agbl2, AI464131, Akap14, Ankrd11, Ap1g1, Appbp2, Aptx, Arhgap26, Arid1b, Armh3, Arpp21, Asb11, Ascl3, Asic1, Aym1, BC013529, Bcl2l12, Brsk2, Btaf1, Bud13, C77370, Ca3, Cap2,
Carmil1, Ccdc187, Ccn3, Cd19, Cd200r1, Cdc14a, Cdkn1c, Cdon, Ceacam14, Ceacam20, Cilp, Cldn34b2, Clec4d, Cmah, Cnga2, Cog4, Col7a1, Coq4, Cttnbp2, Cul5, Cxcl14, Dab1, Dach2, Dapk1, Dcx,
Defb1, Dhx9, Dmrtc1a, Dnajc6, Dusp16, E2f8, Eif4e, Elapor2, Elavl1, Enox2, Enpp2, Eya1, Fap, Fbxo30, Fbxo9, Fezf1, Fhod3, Fign, Fndc3a, Foxg1, Fut8, Gabpb2, Gabrb2, Gatad2b, Gldc,
Gmeb1, Gpr101, Gpr6, Grin2b, Hdac5, Hivep2, Hsd11b2, Hsph1, Iars1, Ibsp, Ift122, Igf2bp2, Il11ra2, Insig2, Itgam, Jak2, Jmjd1c, Kcnip1, Kif15, Klhl13, Kras, Krt33a, Lair1, Lcn10, Lcorl,
Ldb2, Lrp6, Lrrn3, M1ap, Mafk, Mars2, Mast1, Mbd5, Med1, Med11, Med14, Mef2a, Mgrn1, Mill1, Mllt3, Mmp20, Mospd2, Mtf2, Naa35, Ndst4, Nfatc2ip, Nin, Nr4a1, Nrip3, Nrk,
Ntf3, Nup98, Opcml, Orai1, Osbpl9, Oxct1, Papss1, Pbrm1, Pbx1, Pcdh8, Pdzd2, Pfn1, Pfn4, Phactr2, Phf20l1, Pik3c2a, Pilrb2, Pitpnb, Pitpnc1, Plekhg3, Polr2m, Ppargc1a, Prl8a6, Psme3, Pwwp3b,
Rbbp7, Rdh12, Rgl2, Rgs4, Ric1, Ric8b, Riox2, Rnf220, Rrad, Rspo1, Rusc1, Sap130, Sbk1, Scaf11, Senp1, Septin3, Serpina3a, Setd3, Shtn1, Sigmar1, Slc22a4, Slc25a20, Slc26a3, Slc26a7, Slitrk1,
Slmap, Smim45, Snrnp27, Spon2, Srgap2, Srgap3, Ssbp2, Ssxb10, Ssxb13, Ssxb2, St18, Stau1, Steap1, Steap3, Stox2, Stx1b, Sumo2, Suox, Tbx18, Tceal9, Tek, Tgfbi, Tle1, Tmpo, Tnks2,
Trpm3, Tshz1, Ttc5, Ubr1, Uck2, Uimc1, Uso1, Usp25, Usp47, Vac14, Vamp5, Vps25, Wiz, Wnk1, Xpot, Xrcc4, Zbtb4, Zdhhc18, Zfp518b, Zfp91, Zfp952
